# UniPR1447

Organism: Homo sapiens
Source: Probes & Drugs

Targets (11):
- EPHA1 (EPH receptor A1): biochemical pActivity 5.66
- EPHA2 (EPH receptor A2): biochemical pActivity 5.37
- EPHA3 (EPH receptor A3): biochemical pActivity 5.39
- EPHA4 (EPH receptor A4): biochemical pActivity 5.55
- EPHA5 (EPH receptor A5): biochemical pActivity 5.52
- EPHA6 (EPH receptor A6): biochemical pActivity 5.54
- EPHA7 (EPH receptor A7): biochemical pActivity 5.35
- EPHA8 (EPH receptor A8): biochemical pActivity 5.75
- EPHB1 (EPH receptor B1): biochemical pActivity 5.11
- EPHB2 (EPH receptor B2): biochemical pActivity 4.8
- EPHB3 (EPH receptor B3): biochemical pActivity 5.01
